GO term: dihydroneopterin aldolase activity
Species: Escherichia coli K-12
Database: Gene Ontology annotations
Description: Catalysis of the reaction: 2-amino-4-hydroxy-6-(D-erythro-1,2,3-trihydroxypropyl)-7,8-dihydropteridine = 2-amino-4-hydroxy-6-hydroxymethyl-7,8-dihydropteridine + glycolaldehyde.
Identifier: GO:0004150
Parent terms: is a aldehyde-lyase activity
Aspect: molecular function
Evidence codes: IBA biological aspect of ancestor; IDA direct assay; IEA electronic annotation

Genes annotated directly (2):
- folB (dihydroneopterin aldolase): enables, IDA PMID:9651328; IEA; IBA
- folX (dihydroneopterin triphosphate 2'-epimerase): enables, IEA
